Organism: Homo sapiens
Source: ChEA3 tissue library, all tissues
Content: genes co-expressed with the factor in samples of this tissue

Co-expressed genes (300):
TEAD1, XPO1, OCRL, TNPO1, LRP6, RYK, TJP1, PANK3, IPO7, PIK3C2A, RIF1, PTPRG, YES1, PRKDC, QSER1, NCKAP1, PTPN13, MIB1, RAD21, CKAP5, LARP4, ASCC3, TRUB1, MYH10, PTAR1,
IPO5, LIFR, RANBP2, ZC3H14, SEPTIN10, NUCKS1, MKLN1, RAI14, ASPM, CANX, G3BP1, DEPDC1, SKIC3, CAND1, KIF11, CTNNAL1, KTN1, ENAH, CSNK1A1, TAOK1, ZMYM4, BBX, RFC1, GNG12, WRN,
ARHGAP29, CLIC4, MCC, EIF4B, SACS, XRCC5, ABCE1, HEATR1, ZC3H11A, FXR1, NHLRC2, WWC2, YAP1, NUP155, BPNT2, TRIP11, SLC25A36, CSE1L, ARL5B, C5orf24, CLTC, BMPR1A, LPP, ADGRL2, UBA2,
DOCK1, MYO1B, CTNNA1, NDC1, TASOR2, NUFIP2, ECT2, ANKRD50, DST, IGF2BP3, GTF3C4, LAMC1, LARS1, WDR3, XPOT, FAT4, FAT1, FERMT2, ARHGAP42, EIF1AX, IARS1, ADGRA3, DLG1, HECTD1, KIF5B,
ANLN, ZZZ3, USP37, DHX9, KCTD3, MPDZ, G2E3, VEZF1, SEPTIN2, AC011043.1, CALU, PTPN14, CTNNB1, KRR1, RASSF8, ARL5A, AFF4, SMC3, COL4A5, CCNG1, AMOTL1, PHLDB2, SMAD4, PALS1, CLOCK,
RHOBTB3, PLEKHA8, PRKCI, COPB1, HACD3, LGR4, EEA1, NCAPG, GHRL, PAPOLA, KLHL23, GXYLT1, TOP2A, GLO1, PAWR, NUP205, LAMB1, HLTF, LMAN1, SMC4, SLC38A2, ZDBF2, ACBD3, SEPTIN11, NUP58,
CPD, DPY19L1, RDX, RACGAP1, GPX8, NAA15, PAICS, KITLG, ZNF24, MIER3, HNRNPU, LRPPRC, RANBP17, ZYG11B, SMARCA1, TMPO, GULP1, CCDC14, FKBP14, MAP4K3, CENPF, PARD3, NECTIN3, CDCA2, THUMPD1,
BCLAF1, ECPAS, TWF1, PTPN21, FAM199X, SETD7, MID1, ROCK2, ENPP2, SPIN1, DYNC2H1, ARHGAP11A, ZFYVE9, CPLANE1, SSR1, GLI3, USO1, ARHGAP5, SYNJ2BP, SLC39A10, PTPN11, CRYBG3, POLA1, SYNCRIP, TDRP,
CAMSAP2, PPAT, HYCC1, NAA50, RLIM, ZNF146, DCP2, KIF14, RRM1, CBX5, WDHD1, WASL, APBB2, ASAP2, ZMYM1, SLC16A1, TANC1, FAF2, CPSF2, IL6ST, TMED7, PRC1, HSPD1, IFNL4, SYDE2,
PDS5A, UBXN7, BZW1, FNDC3A, TMEM245, ICE1, PALLD, ZNF451, PGM3, ZNF678, CCT8, CDC42BPA, PLS3, CBX1, FEM1B, LYPD1, HNRNPR, MED13, MGA, RFX6, LONRF1, TMEM237, DSG2, U2SURP, ARHGAP12,
UGGT2, GPC6, RIMOC1, FRAS1, MORF4L1, RAD23B, UTP20, CSNK2A1, HAUS6, LRP11, DNAH14, SLC35F5, SNX7, MRPL42, ZNF621, HMGA2, SIX4, NEMP1, SMAD2, CTNND1, RARS1, LRRC58, TM9SF3, GAS1, PRRC1,
EPRS1, SEC24A, ZDHHC21, ABCD3, CLDN12, FZD6, UBR5, POLR2B, TM4SF4, HLCS, IARS2, PRKAA2, ZBTB10, ZFR, LRIG3, FER, TAF2, EXOC6B, RPRD1A, TPR, CHD1, SLC4A7, SLK, PPP6R3, OBI1

Transcription factor: SMAD5 (SMAD family member 5)
